Relations of Homo sapiens TMEM260 in curated interaction databases, through Pathway Commons

TMEM260 interacts with CANX (BioGRID) [PMID 35271311]; CD96 (BioGRID) [PMID 33961781]; CXCL16 (BioGRID) [PMID 33961781]; CYP2C18 (IntAct/BioGRID) [PMID 26186194, 28514442, 33961781]; DNAJB4 (BioGRID) [PMID 35271311]; MYH1 (IntAct/BioGRID) [PMID 26186194, 28514442, 33961781]; MYH3 (IntAct/BioGRID) [PMID 26186194, 28514442, 33961781]; MYH4 (IntAct/BioGRID) [PMID 26186194, 28514442, 33961781]; MYH7 (IntAct/BioGRID) [PMID 26186194, 28514442, 33961781]; MYL1 (BioGRID) [PMID 26186194]; MYLK2 (IntAct/BioGRID) [PMID 26186194, 28514442, 33961781]; RNF123 (BioGRID) [PMID 29676528].